Organism: Danio rerio
Source: Gene Ontology annotations
Aspect: biological process
Evidence codes: IEA electronic annotation

Genes annotated directly (1):
- kcne4 (potassium voltage-gated channel subfamily E regulatory subunit 4): involved in, IEA

GO term: membrane repolarization during ventricular cardiac muscle cell action potential
The process in which ions are transported across a membrane such that the ventricular cardiomyocyte membrane potential changes in the direction from the positive membrane potential at the peak of the action potential towards the negative resting potential.
Identifier: GO:0098915
Parent terms: is a membrane repolarization during cardiac muscle cell action potential; is a ventricular cardiac muscle cell membrane repolarization; part of ventricular cardiac muscle cell action potential
